Organism: Homo sapiens
Source: Harmonizome dataset GO Biological Process Annotations 2015
Set type: biological process

Genes (8):
- MAP2K5 (mitogen-activated protein kinase kinase 5)
- PDCD10 (programmed cell death 10)
- NOTCH1 (notch receptor 1)
- ITGB1BP1 (integrin subunit beta 1 binding protein 1)
- DLL4 (delta like canonical Notch ligand 4)
- KLF4 (KLF transcription factor 4)
- MMRN2 (multimerin 2)
- HDAC5 (histone deacetylase 5)

Gene set: negative regulation of sprouting angiogenesis
Any process that stops, prevents or reduces the frequency, rate or extent of sprouting angiogenesis. (Gene Ontology, GO_1903671)
Link: http://amigo.geneontology.org/amigo/term/GO:1903671
